Disease: pulmonary neuroendocrine tumor
Species: Rattus norvegicus
Database: Rat Genome Database disease ontology annotations
Identifier: DOID:5410
Parent terms: is a lung cancer
Evidence codes: ISO sequence orthology

Genes annotated directly (2):
- Rnaset2 (ribonuclease T2): ISO PMID:29763721
- Srsf2 (serine and arginine rich splicing factor 2): ISO PMID:23518498
